BT-483
Homo sapiens, Harmonizome dataset COSMIC Cell Line Gene CNV Profiles

Set type: cell line
Association: gene-cell line associations by copy number variation of gene across cell lines
Measurement: copy number variation by microarray

High copy number (28):
- CHST5 (carbohydrate sulfotransferase 5)
- TMEM231 (transmembrane protein 231)
- SFRP1 (secreted frizzled related protein 1)
- IDO1 (indoleamine 2,3-dioxygenase 1)
- IDO2 (indoleamine 2,3-dioxygenase 2)
- TCIM (transcriptional and immune response regulator)
- ZMAT4 (zinc finger matrin-type 4)
- ADAM2 (ADAM metallopeptidase domain 2)
- ADAM32 (ADAM metallopeptidase domain 32)
- LOC100130964 (ADAM metallopeptidase domain 3A-like)
- STAR (steroidogenic acute regulatory protein)
- ADAM18 (ADAM metallopeptidase domain 18)
- ASH2L (ASH2 like, histone lysine methyltransferase complex subunit)
- EIF4EBP1 (eukaryotic translation initiation factor 4E binding protein 1)
- BRF2 (BRF2 general transcription factor IIIB subunit)
- ADRB3 (adrenoceptor beta 3)
- PLPBP (pyridoxal phosphate binding protein)
- RAB11FIP1 (RAB11 family interacting protein 1)
- ERLIN2 (ER lipid raft associated 2)
- ADGRA2 (adhesion G protein-coupled receptor A2)
- ZNF703 (zinc finger protein 703)
- LOC728024
- GOT1L1 (glutamic-oxaloacetic transaminase 1 like 1)
- IGHG1 (immunoglobulin heavy constant gamma 1 (G1m marker))
- IGHE (immunoglobulin heavy constant epsilon)
- IGHD (immunoglobulin heavy constant delta)
- ADAM6 (ADAM metallopeptidase domain 6 (pseudogene))
- FAM30A (family with sequence similarity 30 member A)

Low copy number (10):
NBPF1, MST1P2, CROCCP2, MIR3675, MST1L, CROCC, ESPNP, KRT16P1, AMY2A, AMY1A
